GO term: outer mitochondrial membrane protein complex
Species: Bos taurus
Database: Gene Ontology annotations
Description: Any protein complex that is part of the outer mitochondrial membrane.
Identifier: GO:0098799
Parent terms: is a membrane protein complex; is a mitochondrial protein-containing complex; part of mitochondrial outer membrane
Child terms with annotated genes: mitochondrial outer membrane translocase complex (19)
Aspect: cellular component
Evidence codes: IEA electronic annotation

Genes annotated directly (1):
- MFN1 (mitofusin 1): part of, IEA

Further genes annotated to more specific terms (19):
A0A3Q1N2B6, G1K1D0, TRABD, TOMM6, TOMM40, TOMM40L, TOMM22, SAMM50, A0AAA9TR27, A0A3Q1MFK5, MTX3, MTX1, TOMM7, TOMM20L, TOMM20, MUL1, MTX2, TOMM5, A0ABI0NSY0
